# protein sumoylation

Organism: Xenopus tropicalis
Source: Gene Ontology annotations
Aspect: biological process
Evidence codes: IBA biological aspect of ancestor; IEA electronic annotation; ISS sequence or structural similarity

The process in which a SUMO protein (small ubiquitin-related modifier) is conjugated to a target protein via an isopeptide bond between the carboxy-terminus of SUMO with an epsilon-amino group of a lysine residue of the target protein.

Genes annotated directly (3):
- sumo1 (small ubiquitin like modifier 1): acts upstream of or within, ISS
- uba2 (ubiquitin like modifier activating enzyme 2): acts upstream of or within, IEA; ISS | involved in, IBA
- sae1 (SUMO1 activating enzyme subunit 1): acts upstream of or within, ISS; IEA

Genes annotated directly: acts upstream of or within, IEA | involved in, IBA (6):
- pias2 (protein inhibitor of activated STAT 2)
- pias3 (protein inhibitor of activated STAT 3)
- ube2i (ubiquitin conjugating enzyme E2 I)
- nsmce2 (NSE2 (MMS21) homolog, SMC5-SMC6 complex SUMO ligase)
- pias1 (protein inhibitor of activated STAT 1)
- pias4 (protein inhibitor of activated STAT 4)

Genes annotated directly: involved in, IBA (5):
zmiz1, cbx4, sumo3, zmiz2, sumo2

Identifier: GO:0016925
Synonyms: protein sumolation; small ubiquitin-related protein 1 conjugation; SUMO-protein conjugation; sumoylation
Parent terms: is a peptidyl-lysine modification; is a protein modification by small protein conjugation
